GO term: negative regulation of B cell activation
Species: Xenopus tropicalis
Database: Gene Ontology annotations
Description: Any process that stops, prevents, or reduces the frequency, rate or extent of B cell activation.
Identifier: GO:0050869
Synonyms: down regulation of B cell activation; down-regulation of B cell activation; downregulation of B cell activation; negative regulation of B lymphocyte activation; negative regulation of B-cell activation; negative regulation of B-lymphocyte activation
Parent terms: is a regulation of B cell activation; is a negative regulation of lymphocyte activation
Regulates: negatively regulates B cell activation
Child terms with annotated genes: negative regulation of B cell proliferation (1)
Aspect: biological process
Evidence codes: IBA biological aspect of ancestor

Genes annotated directly (2):
- bank1 (B cell scaffold protein with ankyrin repeats 1): involved in, IBA
- samsn1 (SAM domain, SH3 domain and nuclear localization signals 1): involved in, IBA

Further genes annotated to more specific terms (1):
tnfrsf21
